Organism: Mus musculus
Source: Enrichr library MGI Mammalian Phenotype Level 4 2024
Set type: genes associated with a phenotype
Resource: http://www.informatics.jax.org/

Genes (40):
Apoe Asrgl1 Atoh7 Barhl2 Bhlhe22 Bmp4 C3ar1 Clcn7 Rho Fkrp Fscn2 Gnat1 Hkdc1 Lama1 Large1 Lgr4 Lhfpl2 Lrit3 Mab21l1 Mcoln1 Ncam1 Nmnat1 Nr2e1 Otx2 Pfdn5
Pomgnt1 Pou4f2 Ppt1 Prdm13 Prom1 Rorb Rpl24 Saxo6 Sema4a Sirt6 Sod1 Sod2 Syne2 Taco1 Trim2

Gene set: Thin Retina Inner Nuclear Layer MP:0008511
